Organism: Homo sapiens
Source: Harmonizome dataset GO Biological Process Annotations
Set type: biological process
Association: gene-biological process associations from curated gene annotations
Measurement: association by literature curation

Genes (15):
AGO2 BTG2 CNOT1 CNOT7 CPEB3 NANOS1 NANOS2 NANOS3 PABPC1 POLR2G TNRC6B TNRC6C TOB1 ZFP36 ZFP36L2

Gene list: regulation of nuclear-transcribed mrna catabolic process, deadenylation-dependent decay
Any process that modulates the frequency, rate or extent of nuclear-transcribed mRNA catabolic process, deadenylation-dependent decay. (Gene Ontology, GO_1900151)
Link: http://amigo.geneontology.org/amigo/term/GO:1900151
